Organism: Caenorhabditis elegans
Source: Gene Ontology annotations
Aspect: biological process
Evidence codes: IBA biological aspect of ancestor; IEA electronic annotation; IGI genetic interaction; IMP mutant phenotype

Genes annotated directly (43):
- acy-1 (adenylate cyclase): involved in, IMP PMID:9526004
- age-1 (Phosphatidylinositol 3-kinase age-1): involved in, IGI with daf-18 (has input sodium chloride) PMID:20837997
- akt-1 (Serine/threonine-protein kinase akt-1): involved in, IGI with daf-18 (has input sodium chloride) PMID:20837997
- bbs-8 (Tetratricopeptide repeat protein 8): involved in, IMP PMID:15231740
- che-1 (C2H2-type domain-containing protein;Transcription factor che-1): involved in, IMP PMID:19523832; IMP PMID:23664973
- che-12 (Crescerin-like protein che-12): involved in, IMP PMID:18245347; IMP PMID:26378256
- daf-11 (Receptor-type guanylate cyclase daf-11;guanylate cyclase): involved in, IGI with daf-12 PMID:7828815
- daf-12 (Nuclear hormone receptor HR3;Nuclear hormone receptor family member daf-12): involved in, IGI with hsp-90 PMID:7828815; IGI with daf-11 PMID:7828815
- daf-18 (Phosphatidylinositol 3,4,5-trisphosphate 3-phosphatase and dual-specificity protein phosphatase daf-18): involved in, IGI with akt-1 (has input sodium chloride) PMID:20837997; IGI with age-1 (has input sodium chloride) PMID:20837997; IGI with gcy-22 (has input sodium chloride) PMID:20837997
- dyf-11 (TRAF3-interacting protein 1): involved in, IMP PMID:18245347
- dyf-2 (WD repeat-containing protein dyf-2): involved in, IMP PMID:16957054
- dyf-3 (Clusterin-associated protein 1 homolog): involved in, IMP PMID:23664973
- egl-8 (1-phosphatidylinositol 4,5-bisphosphate phosphodiesterase;1-phosphatidylinositol 4,5-bisphosphate phosphodiesterase beta egl-8;Phosphoinositide phospholipase C): involved in, IGI with ttx-7 PMID:22446320
- gcy-1 (Receptor-type guanylate cyclase gcy-1): involved in, IMP PMID:19523832; IEA
- gcy-14 (Receptor-type guanylate cyclase gcy-14): involved in, IMP PMID:19523832; IMP (occurs in ASEL) PMID:23664973; IEA
- gcy-22 (Receptor-type guanylate cyclase gcy-22): involved in, IGI with gcy-4 PMID:19523832; IMP PMID:19523832; IGI with daf-18 (has input sodium chloride) PMID:20837997; IEA
- gcy-28 (Receptor-type guanylate cyclase gcy-28): involved in, IMP PMID:18817734
- gcy-4 (Receptor-type guanylate cyclase gcy-4): involved in, IGI with gcy-22 PMID:19523832; IMP PMID:19523832; IEA
- gcy-5 (Receptor-type guanylate cyclase gcy-5): involved in, IMP PMID:19523832; IEA
- gcy-6 (Receptor-type guanylate cyclase gcy-6): involved in, IGI with gcy-7 PMID:19523832; IMP PMID:19523832; IEA
- gcy-7 (Guanylate cyclase;Receptor-type guanylate cyclase gcy-7): involved in, IGI with gcy-6 PMID:19523832; IEA
- grk-2 (G protein-coupled receptor kinase 2): involved in, IMP PMID:15157420
- hsp-90 (Heat shock protein 90): involved in, IGI with daf-12 PMID:7828815
- ift-74 (Intraflagellar transport protein 74 homolog): involved in, IMP PMID:17535250
- ift-81 (Intraflagellar transport protein 81 homolog): involved in, IMP PMID:17535250
- ifta-1 (Anaphase-promoting complex subunit 4-like WD40 domain-containing protein): involved in, IMP PMID:17021254
- maco-1 (Macoilin): involved in, IMP PMID:21589894; IBA
- mks-5 (Protein fantom): involved in, IMP PMID:21689635
- ncs-1 (Neuronal calcium sensor 1): involved in, IMP PMID:23664973
- nsy-1 (Mitogen-activated protein kinase kinase kinase nsy-1;mitogen-activated protein kinase kinase kinase): involved in, IMP PMID:11287957
- osm-12 (BBSome complex member bbs-7): involved in, IMP PMID:15231740
- osm-6 (Intraflagellar transport protein 52 C-terminal domain-containing protein): involved in, IMP PMID:2428682
- pde-1 (Phosphodiesterase;putative 3',5'-cyclic phosphodiesterase pde-1): involved in, IGI with pde-2, pde-5, pde-3 PMID:23664973
- pde-2 (putative 3',5'-cyclic phosphodiesterase pde-2): involved in, IGI with pde-1, pde-5, pde-3 PMID:23664973; IEA
- pde-3 (Phosphodiesterase;putative 3',5'-cyclic phosphodiesterase pde-3): involved in, IGI with pde-1, pde-2, pde-5 PMID:23664973
- pde-5 (putative 3',5'-cyclic phosphodiesterase pde-5): involved in, IGI with pde-1, pde-2, pde-3 PMID:23664973; IEA
- pkc-1 (Protein kinase C;Protein kinase C-like 1B): involved in, IMP PMID:18817734
- rab-3 (Ras-related protein Rab-3): involved in, IMP PMID:9334382
- rgef-1 (Ras guanyl-releasing protein 3): involved in, IMP PMID:21482356
- tax-2 (Cyclic nucleotide-binding domain-containing protein): involved in, IMP PMID:9486798
- tax-4 (Cyclic nucleotide-gated channel): involved in, IMP PMID:21435556
- tax-6 (Serine/threonine-protein phosphatase 2B catalytic subunit): involved in, IGI with ttx-3 PMID:11879652; IMP PMID:11879652; IMP PMID:23664973
- ttx-7 (Inositol monophosphatase ttx-7): involved in, IMP PMID:22446320

Genes annotated directly: involved in, IEA (4):
- gcy-3 (Guanylate cyclase;Receptor-type guanylate cyclase gcy-3)
- gcy-19 (Guanylate cyclase)
- gcy-20 (Receptor-type guanylate cyclase gcy-20)
- gcy-17 (Receptor-type guanylate cyclase gcy-17)

Further genes annotated to more specific terms (17):
camt-1, ced-10, cmd-1, gcy-35, mab-20, mig-2, odr-1, odr-10, odr-7, rac-2, smp-1, smp-2, unc-33, unc-40, unc-44, unc-5, Y71H2AM.12

GO term: chemotaxis
The directed movement of a motile cell or organism, or the directed growth of a cell guided by a specific chemical concentration gradient. Movement may be towards a higher concentration (positive chemotaxis) or towards a lower concentration (negative chemotaxis).
Identifier: GO:0006935
Synonyms: taxis in response to chemical stimulus
Parent terms: is a taxis; part of response to chemical
Child terms with annotated genes: aerotaxis (3); positive chemotaxis (5); negative chemotaxis (10); cell chemotaxis (3)
